Organism: Homo sapiens
Source: ChEA3 tissue library, retina
Content: genes co-expressed with the factor in samples of this tissue

Co-expressed genes (300):
FLJ42102, RPL7L1P10, RP11-678L1.1, NANOG, MARCKSL1P2, AC010980.2, ANKUB1, RP11-15J10.8, EFCAB3, NOX5, FOXD4L5, RP11-646I6.3, FCRL3, ALG14, PLA2G4F, SPP2, RP11-386I23.1, ACOXL, SULT1C5P, TTC6, RHBG, RHD, CATSPERB, KIAA2012, APELA,
ENPP7P8, GFI1B, USHBP1, CTD-2521M24.4, PGBD4, AC004076.7, FAM181B, TEX35, GLB1L3, PATE2, TPRXL, ZFP42, CRACR2A, C1QTNF9, CA5A, CTD-2206N4.4, SPINK9, RP11-167N24.3, MAGEA10, MIA2, LMNTD1, LAX1, OPRM1, AP002962.1, CD3G,
RP11-9J18.1, SPN, CHP2, PRDM7, C12orf60, MORN3, DIPK2B, STK31, IDO2, TTC34, LRRC74B, GBP5, FCRL2, ADRB3, RP5-1198O20.5, RP11-229P13.2, SLC25A45, OTOA, CIMIP5, P2RX7, FCRL1, SERTAD4BP, PRDM14, SLC18A1, AMD1P4,
RP11-47I22.4, PACRGL, FAM153CP, CDKL1, CYP4F8, RPS4XP5, ANXA13, PLG, FER1L5, RP11-402K9.1, RP11-286N22.8, CYP2E1, KLRG1, TAMM41, RP11-44D5.1, MTND1P10, NOS1, ZNF556, RP5-1063M23.3, RDH16, NUDT16L2P, DPPA4, EPS15P1, SMIM31, PLA2G2D,
GBP6, TRPM6, RCSD1, RP11-226E21.4, CFAP107, FUT1, EFCAB5, FMO5, EPPIN, DHRS2, AC008072.1, AC027612.3, RP11-44F14.1, CYP4A11, CYP4F3, RP11-29O13.1, NOTO, RP11-749H20.3, CEP164P1, PRAM1, HLA-DOA, ZNF812P, SLC19A4P, RP11-15G8.1, AC007040.11,
AC156455.2, ARL11, LHFPL5, ABO, TCEANC2, DELEC1, SIGLEC8, CCDC83, TPTE2P2, LILRB4, ATAD3C, LDHAL6CP, HTR3B, CD6, RP11-153I24.5, TMEM213, ZNF774, KCNJ5, REDIC1, ZNF200, SLC52A1, CTB-159G17.3, IRGM, FFAR4, HTRA4,
SPATA2P1, NME7, ARHGAP15, TLR10, PATE4, CASP16P, IQCF3, AC010886.2, C2orf81, LINC00680, CCDC38, AC004980.9, CD84, OR7D2, CYP4F11, ACBD7, PRND, EFCAB12, RP11-169L17.3, RP4-569D19.5, RBMY2FP, LPAL2, C5AR2, CLEC1A, ABCA9,
ASB4, SLC2A5, HYKK, PTGIR, CCN6, CTC-250P20.1, F2RL3, KIR3DX1, ADGRF1, MARVELD3, ADGRF5P1, CAPS, SUCLG2P4, IGSF6, KHDC1, C4orf17, SLC22A25, SLC22A9, PRSS3, PCDHB1, HOXB13, RP11-484L7.1, HTN3, SPATA6L, ENAM,
RP11-307A17.2, KCNV1, OR7E94P, RP11-128B16.5, CFAP251, SLC27A5, TMEM78, FGD2, SLC7A7, FBXO24, AC111200.2, CPN2, KLHL6, TCAF2, TMEM236, MTND2P12, SRARP, GOLGA6L7, BCORP1, IYD, RP5-1000K24.2, TMEM45A, LIN28A, PLA2G2C, GP2,
FHAD1, NXNL2, C8orf34, KMO, CC2D2B, IGFL2, C2orf92, MZB1, IL12RB1, LDHC, TNFRSF9, ZNF19, ZNF969P, SPAG11B, ADGRD1, ARHGAP42P5, ZC3H12D, FAM180B, FLG2, MIPOL1, PUS7L, TRPM8, SKINT1L, METTL8, AP005901.1,
SNTN, BMS1P17, KIR2DL3, ZG16, RP11-551L14.4, WHAMMP2, TAC4, BMS1P8, DFFB, SLC30A3, FCRLA, C9orf152, ADGRF2P, HTN1, SLC11A1, SHISAL2A, RP11-568K15.1, SULT2A1, TMC3, XRCC2, MS4A2, RP1-274L7.4, AL365202.1, RP11-536C10.3, TBC1D8B,
RP1-305G21.1, RHOH, CEACAM22P, CNR2, SACK1F, FAM241A, ITGAX, WFDC12, MAS1, FRK, CHIAP2, TAT, MTND6P14, GPR132, COL28A1, AC012513.4, RFTN1P1, MOBP, IZUMO1, BORCS8, AC136289.1, TNIP3, LCN15, TMPRSS12, CTC-281F24.3

Transcription factor: VENTX (VENT homeobox)
